Organism: Homo sapiens
Source: singleCellBase
Tissue: Skin

Markers, PMID 30355494 (3):
CCL3 CD14 IL1B

Markers, PMID 31836271 (4):
- CXCL2 (C-X-C motif chemokine ligand 2)
- CCL4 (C-C motif chemokine ligand 4)
- CEBOB
- CCL3 (C-C motif chemokine ligand 3)

Markers, PMID 30388455 (18):
- CCR5 (C-C motif chemokine receptor 5)
- CD14 (CD14 molecule)
- CD163 (CD163 molecule)
- CD33 (CD33 molecule)
- CD68 (CD68 molecule)
- CD80 (CD80 molecule)
- CD86 (CD86 molecule)
- CSF1R (colony stimulating factor 1 receptor)
- ENG (endoglin)
- FCGR1A (Fc gamma receptor Ia)
- FUT4 (fucosyltransferase 4)
- ITGAL (integrin subunit alpha L)
- ITGAM (integrin subunit alpha M)
- ITGAX (integrin subunit alpha X)
- LAMP2 (lysosome associated membrane protein 2)
- LILRB4 (leukocyte immunoglobulin like receptor B4)
- TLR2 (toll like receptor 2)
- TLR4 (toll like receptor 4)

Markers, PMID 31010835 (1):
AIF1

Markers, PMID 31359002 (2):
CSF1R FCGR2A

Markers, PMID 31836271 (20):
- MARCO (macrophage receptor with collagenous structure)
- CSF1R (colony stimulating factor 1 receptor)
- MS4A4A (membrane spanning 4-domains A4A)
- FCGR2A (Fc gamma receptor IIa)
- FCGR1BP (Fc gamma receptor Ib, pseudogene)
- FCGR1A (Fc gamma receptor Ia)
- LGMN (legumain)
- CD68 (CD68 molecule)
- LILRB4 (leukocyte immunoglobulin like receptor B4)
- TNFSF18 (TNF superfamily member 18)
- CD33 (CD33 molecule)
- CCR1 (C-C motif chemokine receptor 1)
- CD14 (CD14 molecule)
- TREM2 (triggering receptor expressed on myeloid cells 2)
- CD163 (CD163 molecule)
- LGALS3 (galectin 3)
- CD80 (CD80 molecule)
- CD86 (CD86 molecule)
- SELENOP (selenoprotein P)
- TXNIP (thioredoxin interacting protein)

Markers, PMID 32035984 (3):
CD68, RNASE1, SELENOP

Markers, PMID 31836271 (3):
- F13A1 (coagulation factor XIII A chain)
- FOLR2 (folate receptor beta)
- SELENOP (selenoprotein P)

Markers, PMID 32438399 (1):
AIF1

Markers, PMID 31836271 (3):
- CTSD (cathepsin D)
- LGALS3 (galectin 3)
- TREM2 (triggering receptor expressed on myeloid cells 2)

Markers, PMID 31836271 (10):
CHI3L1, FABP4, FBP1, S100A9, TREM2, CYP27A1, MATK, A2M, PLA2G7, NR1H3

Cell type: Macrophages, Skin
Subtypes: CCR1 macrophage; Marco macrophage (m2-like); TREM2 macrophage; TREM2 macrophages
Papers: Transcriptional Programming of Normal and Inflamed Human Epidermis at Single-Cell Resolution | Transcriptome landscape of myeloid cells in Human skin reveals diversity, rare populations and putative DC progenitors | A Cancer Cell Program Promotes T Cell Exclusion and Resistance to Checkpoint Blockade | Single-Cell Lymphocyte Heterogeneity in Advanced Cutaneous T-cell Lymphoma Skin Tumors | Clonal replacement of tumor-specific T cells following PD-1 blockade
